Organism: Caenorhabditis elegans
Source: WormEnrichr library GO Biological Process GeneRIF
Set type: genes linked to the term through PubMed papers that mention both

Genes (85):
mtcu-1, ceh-23, npp-20, selt-1.1, mev-1, miro-1, crim-1, phb-1, erg-28, hizr-1, sec-22, sep-1, unc-104, vps-25, vps-36, pmk-3, trx-1, ced-7, dlk-1, par-1, eff-1, rab-10, tom-1, ist-1, sek-3,
atn-1, klp-11, unc-23, max-1, vab-10, daf-16, clk-1, dnc-1, cep-1, unc-13, rei-1, madd-3, atf-7, lrk-1, dhc-1, sid-5, rab-11.1, rab-28, mapk-15, myrf-2, unc-82, hsf-1, arl-8, haf-4, hcp-4,
sorf-1, grdn-1, let-7, cccp-1, aak-2, sar-1, slo-1, mtcu-2, lin-2, ptrn-1, haf-9, atg-9, tba-6, sorf-2, par-2, mttu-1, selt-1.2, sma-10, unc-108, mir-51, fpn-1.1, gop-1, unc-18, che-10, hlh-30,
dapk-1, ajm-1, vps-22, myrf-1, hsp-1, hsp-90, sod-1, exc-9, cla-1, sma-6

Gene set: intracellular protein transport (GO:0006886)
